# NAF1

Organism: Homo sapiens
Source: Harmonizome dataset Pathway Commons Protein-Protein Interactions
Set type: interacting protein
Association: protein-protein associations from low-throughput or high-throughput protein-protein interaction data
Measurement: association by data aggregation

nuclear assembly factor 1 ribonucleoprotein.  (NCBI Entrez Gene Database, 92345)

Genes (128):
ACIN1, AHCYL1, AHCYL2, AP3B1, AP3D1, AP3M1, AP3S1, ARHGEF10, ATAD3A, BAD, BCL2, BCR, BOP1, C11orf58, C1orf35, CADM1, CANX, CLNS1A, CRTAP, CSNK2A1, CSNK2A2, CSNK2B, CTNND1, CUL4B, CWC22,
CWC27, CYCS, DCAF1, DDB1, DHX15, DKC1, DMWD, DPY30, DYNLL1, EIF2B2, EIF2B4, EIF3A, EIF3H, ENY2, EPB41L1, EPB41L2, EPB41L3, FBL, GAR1, GID8, GPATCH8, GPN1, GPN3, GRK5, HSPA12A,
HTATSF1, IWS1, KANK1, KDM4A, LYAR, MLLT3, MYCBP2, NCS1, NELFE, NHP2, NOLC1, NOP10, NUMA1, P3H1, PABIR2, PHLPP1, PHLPP2, PIP4K2A, PIP4K2B, PIP4K2C, PLA2G12A, PNN, POLR2G, POLR2I, PPIB,
PPP1R9A, PPP1R9B, PRMT5, PRP4K, PSME3, RAD51AP1, RANBP9, RBFA, RNPS1, RPS15, RUVBL1, RUVBL2, SAP18, SCML1, SCOC, SET, SETD1A, SHQ1, SNRPB, SRRM1, SRRM2, STK11, SUMO2, SUPT6H, TAF2,
TARBP1, TCOF1, TERT, TP53, TRMT11, UBC, UBR5, USP1, USP12, VANGL1, WDR20, WDR26, WDR48, WDR70, WDR77, WRAP53, WRN, YLPM1, YWHAB, YWHAE, YWHAG, YWHAH, YWHAQ, ZBTB2, ZBTB33,
ZC3H18, ZNF639, ZRANB2

Link: http://www.ncbi.nlm.nih.gov/gene/92345
